# Wolfram Syndrome

Organism: Homo sapiens
Source: Enrichr library DisGeNET
Set type: genes associated with a disease
Resource: https://www.disgenet.org

Genes (17):
TH HTC2 CAPN2 CRMP1 ERN1 AVP EVC TXNIP MT-ND4 DIAPH1 POU4F3 CISD2 COMT WFS1 PAX3 NSD2 SYVN1
